# bone mineralization

Organism: Macaca mulatta
Source: Gene Ontology annotations
Aspect: biological process
Evidence codes: IBA biological aspect of ancestor; IEA electronic annotation; ISS sequence or structural similarity

The deposition of hydroxyapatite, a form of calcium phosphate with the formula Ca10(PO4)6(OH)2, in bone tissue.

Genes annotated directly (5):
- ALPL (alkaline phosphatase, biomineralization associated): involved in, IBA; IEA
- CLEC3B (C-type lectin domain family 3 member B): involved in, IBA; IEA; ISS
- IBSP (integrin binding sialoprotein): involved in, IBA
- IFITM5 (interferon induced transmembrane protein 5): involved in, IBA; IEA
- SPP1 (secreted phosphoprotein 1): involved in, IBA; IEA

Genes annotated directly: involved in, IEA (13):
- ANKH (ANKH inorganic pyrophosphate transport regulator)
- PTH (parathyroid hormone)
- PRICKLE1 (prickle planar cell polarity protein 1)
- ATF4 (activating transcription factor 4)
- CER1 (cerberus 1, DAN family BMP antagonist)
- MMP13 (matrix metallopeptidase 13)
- SBDS (SBDS ribosome maturation factor)
- ENPP1 (ectonucleotide pyrophosphatase/phosphodiesterase 1)
- LGR4 (leucine rich repeat containing G protein-coupled receptor 4)
- PHOSPHO1 (phosphoethanolamine/phosphocholine phosphatase 1)
- PTHLH (parathyroid hormone like hormone)
- CYP27B1 (cytochrome P450 family 27 subfamily B member 1)
- ASPN (asporin)

Further genes annotated to more specific terms (2):
CCDC154 IGF1

Identifier: GO:0030282
Parent terms: is a biomineral tissue development; is a animal gross anatomical part developmental process; part of ossification
Child terms with annotated genes: bone mineralization involved in bone maturation (3)
